Organism: Homo sapiens
Source: miEAA, NPInter mature

microRNAs (18):
- hsa-miR-130a-3p
- hsa-miR-152-3p
- hsa-miR-204-3p
- hsa-miR-211-3p
- hsa-miR-371a-3p
- hsa-miR-378a-5p
- hsa-miR-378b
- hsa-miR-378c
- hsa-miR-378d
- hsa-miR-378e
- hsa-miR-378f
- hsa-miR-378h
- hsa-miR-378i
- hsa-miR-422a
- hsa-miR-520f-3p
- hsa-miR-670-5p
- hsa-miR-6835-3p
- hsa-miR-6866-3p

microRNA set: AC004041.2
